Category: ECM-affiliated Proteins
Species: Homo sapiens
Database: Matrisome Project master list (Naba et al. 2012, PMID:22159717)
Parent terms: is a Matrisome-associated

Members (171):
ANXA1, ANXA10, ANXA11, ANXA13, ANXA2, ANXA3, ANXA4, ANXA5, ANXA6, ANXA7, ANXA8, ANXA8L1, ANXA9, C1QA, C1QB, C1QC, C1QL1, C1QL2, C1QL3, C1QL4, C1QTNF1, C1QTNF2, C1QTNF3, C1QTNF4, C1QTNF5,
C1QTNF6, C1QTNF7, C1QTNF8, C1QTNF9, CD209, CLC, CLEC10A, CLEC11A, CLEC12A, CLEC12B, CLEC14A, CLEC17A, CLEC18A, CLEC18B, CLEC18C, CLEC19A, CLEC1A, CLEC1B, CLEC2A, CLEC2B, CLEC2D, CLEC2L, CLEC3A, CLEC3B, CLEC4A,
CLEC4C, CLEC4D, CLEC4E, CLEC4F, CLEC4G, CLEC4M, CLEC5A, CLEC6A, CLEC7A, CLEC9A, COLEC10, COLEC11, COLEC12, CSPG4, CSPG5, ELFN1, ELFN2, EMCN, FCN1, FCN2, FCN3, FREM1, FREM2, FREM3, GPC1,
GPC2, GPC3, GPC4, GPC5, GPC6, GREM1, GRIFIN, HPX, ITLN1, ITLN2, LGALS1, LGALS12, LGALS13, LGALS14, LGALS16, LGALS2, LGALS3, LGALS4, LGALS7, LGALS8, LGALS9, LGALS9B, LGALS9C, LGALSL, LMAN1,
LMAN1L, MBL2, MUC1, MUC12, MUC13, MUC15, MUC16, MUC17, MUC19, MUC2, MUC20, MUC21, MUC22, MUC3A, MUC4, MUC5AC, MUC5B, MUC6, MUC7, MUC8, MUCL1, OPRPN, OVGP1, PARM1, PLXDC1,
PLXDC2, PLXNA1, PLXNA2, PLXNA3, PLXNA4, PLXNB1, PLXNB2, PLXNB3, PLXNC1, PLXND1, REG1A, REG1B, REG3A, REG3G, REG4, SDC1, SDC2, SDC3, SDC4, SEMA3A, SEMA3B, SEMA3C, SEMA3D, SEMA3E, SEMA3F,
SEMA3G, SEMA4A, SEMA4B, SEMA4C, SEMA4D, SEMA4F, SEMA4G, SEMA5A, SEMA5B, SEMA6A, SEMA6B, SEMA6C, SEMA6D, SEMA7A, SFTA2, SFTA3, SFTPA1, SFTPA2, SFTPB, SFTPC, SFTPD
